Gene set: Menkes disease
Species: Homo sapiens
Database: Enrichr library Jensen DISEASES
Set type: genes associated with a disease
Resource: http://diseases.jensenlab.org/

Genes (18):
AP1S1, AP3S1, ATOX1, ATP11A, ATP7B, CCS, COG7, COMMD1, COPA, COPB1, COPZ1, COX17, COX19, CP, DBH, PGAM4, PGK1, SCO1
